# syndromic microphthalmia 11

Organism: Danio rerio
Source: Alliance of Genome Resources disease annotations
Evidence codes: IEA electronic annotation

A syndromic microphthalmia characterized by microphthalmia, cleft lip and palate, and agenesis of the corpus callosum that has material basis in homozygous or compound heterozygous mutation in VAX1 on chromosome 10q25.3.

Associated genes (1):
- vax1 (ventral anterior homeobox 1): implicated via orthology, IEA based on VAX1 (Hsa)

Identifier: DOID:0111804
Synonyms: MCOPS11; VAX1-RELATED CONDITION
Parent terms: is a syndromic microphthalmia
